# FRMD3

Organism: Homo sapiens
Source: Harmonizome dataset Pathway Commons Protein-Protein Interactions
Set type: interacting protein
Association: protein-protein associations from low-throughput or high-throughput protein-protein interaction data
Measurement: association by data aggregation

FERM domain containing 3. The protein encoded by this gene is a single pass membrane protein primarily found in ovaries. A similar protein in erythrocytes helps determine the shape of red blood cells, but the function of the encoded protein has not been determined. There is some evidence that this is a tumor suppressor gene, and there is also evidence linking defects in this gene to susceptibility to diabetic nephropathy in type 1 diabetes. Several transcript variants encoding different isoforms have been found for this gene. [provided by RefSeq, Oct 2011] (NCBI Entrez Gene Database, 257019)

Genes (3):
- OXA1L (OXA1L mitochondrial inner membrane insertase)
- ATP5F1D (ATP synthase F1 subunit delta)
- ATP5PO (ATP synthase peripheral stalk subunit OSCP)

Link: http://www.ncbi.nlm.nih.gov/gene/257019
